# hyperphosphatasia with impaired intellectual development syndrome 6

Organism: Homo sapiens
Source: Alliance of Genome Resources disease annotations
Evidence codes: IAGP association of genotype and phenotype

A hyperphosphatasia with impaired intellectual development syndrome that has material basis in homozygous mutation in the PIGY gene on chromosome 4q22.

Associated genes (1):
- PIGY (phosphatidylinositol glycan anchor biosynthesis class Y): implicated, IAGP

Identifier: DOID:0070437
Synonyms: GLYCOSYLPHOSPHATIDYLINOSITOL BIOSYNTHESIS DEFECT 12; glycosylphosphatidylinositol biosynthesis defect 40; GPIBD12; GPIBD40; HPMRS6; HYPERPHOSPHATASIA WITH INTELLECTUAL DISABILITY SYNDROME 6
Parent terms: is a hyperphosphatasia with impaired intellectual development syndrome
